Organism: Homo sapiens
Source: DSigDB
Evidence: text mining of abstracts

Genes named with it (4):
- CFB (complement factor B): PMID 24899071, 23174332, 23450254, 24652315, 23869651, 24071892
- CXCR1 (C-X-C motif chemokine receptor 1): PMID 20112992, 22407450, 21736363, 21430686, 21116572, 20961111
- SNRPB (small nuclear ribonucleoprotein polypeptides B and B1): PMID 24006175, 24552627, 23223682, 21528139, 23504929, 20401366
- SPAG17 (sperm associated antigen 17): PMID 23865471, 24914469, 23900150, 24828756, 24520917, 23865570

Compound: IRIDIUM
